Vancomycin HCL
Homo sapiens, DSigDB

Evidence: text mining of abstracts

Genes named with it (44):
- LRSAM1 (leucine rich repeat and sterile alpha motif containing 1): PMID 24700598, 22326553, 23073306, 21707841, 21229467, 20564156
- HBB (hemoglobin subunit beta): PMID 24048091, 24780833, 24040479, 20838844, 21504525, 22090306
- SLC9A6 (solute carrier family 9 member A6): PMID 20301996, 21229280, 23082415, 21977823, 22214587, 21298461
- BBS9 (Bardet-Biedl syndrome 9): PMID 24216537, 20850394, 23744879, 24148450, 22888191, 24421562
- CADM1 (cell adhesion molecule 1): PMID 20385861, 21492224, 24004955, 23555993, 22228676, 23819125
- PRDX2 (peroxiredoxin 2): PMID 21736328, 24522298, 24576548, 23045225, 21220484, 21986630
- DENND2B (DENN domain containing 2B): PMID 22948864, 22016559, 24032434, 21524980, 20141591, 19940054
- PPIP5K1 (diphosphoinositol pentakisphosphate kinase 1): PMID 21270232, 20401508, 24454941, 20653673, 22006007, 21532521
- IGLL3P (immunoglobulin lambda like polypeptide 3, pseudogene): PMID 23410793, 21246314, 23266902, 22790847, 20006469, 23514425
- LAT2 (linker for activation of T cells family member 2): PMID 22282624, 22536018, 20074643, 23357316, 24960293, 24370969
- CSH1 (chorionic somatomammotropin hormone 1): PMID 20844989, 21714978, 24339987, 20308374, 22217305, 23228353
- DLD (dihydrolipoamide dehydrogenase): PMID 25042042, 23784116, 21460309, 24470927, 23266902
- ALB (albumin): PMID 24000044, 23438776, 22752871, 23780568, 21388792, 23715579
- LNPEP (leucyl and cystinyl aminopeptidase): PMID 22047703, 21859940, 24663016, 23198452, 20025527, 20679509
- SUMF2 (sulfatase modifying factor 2): PMID 21750101, 23833178, 21926081, 23232438, 22639316, 22210623
- CDCA7L (cell division cycle associated 7 like): PMID 20739498, 23919480, 23555993, 23819125, 23523045, 21050425
- CYLD (CYLD lysine 63 deubiquitinase): PMID 24204894, 25093206, 24231079, 22841851, 24402509, 24662964
- GPX1 (glutathione peroxidase 1): PMID 21482081, 21920551, 21220484, 22318306, 20832269
- RHO (rhodopsin): PMID 21606892, 20335605, 21169530, 19966009, 22134598, 22661478
- KSR1 (kinase suppressor of ras 1): PMID 21339730, 21532006, 21859333, 21052490, 23844821, 19948875
- TRAPPC9 (trafficking protein particle complex subunit 9): PMID 24368099, 21770984, 22408014, 22083883, 22996076, 23496928
- CST3 (cystatin C): PMID 23195915, 23341711, 19933799, 20636878, 20863668, 23176438
- CCT7 (chaperonin containing TCP1 subunit 7): PMID 21924852, 20109017, 22569352, 22704136, 20679509
- LDHA (lactate dehydrogenase A): PMID 22528072, 23483064, 21361742, 24697022, 22931940
- CFB (complement factor B): PMID 23750975, 23746961, 24295977, 24257255, 22594449
- PRF1 (perforin 1): PMID 20734751, 20134247, 20966565, 24152500, 21811613, 22520502
- IGLL2P (immunoglobulin lambda like polypeptide 2, pseudogene): PMID 23910403, 21444695, 23236257, 21157761, 23287543, 23580879
- SLC7A1 (solute carrier family 7 member 1): PMID 22605853, 22871621, 21773659, 21059402, 21785683, 20739762
- OPTN (optineurin): PMID 23184367, 21175676, 22261057, 23348831, 24011765, 23487367
- PLXNA3 (plexin A3): PMID 22276559, 23795575, 21696252, 24270228, 24476018, 22609990
- EMP1 (epithelial membrane protein 1): PMID 23212935, 21328227, 22830169, 23333110, 20532549, 24459903
- SGCD (sarcoglycan delta): PMID 24638318, 24638319, 24638280, 24638294, 24638334, 24638638
- ATP8A2 (ATPase phospholipid transporting 8A2): PMID 23979748, 25077759, 21138966, 20858227, 21229467, 21421757
- MPO (myeloperoxidase): PMID 23088680, 21785683, 23496928, 21532475, 23359592, 24376661
- IGLL1 (immunoglobulin lambda like polypeptide 1): PMID 21282257, 23936050, 24188976, 24757820, 24018615
- CYREN (cell cycle regulator of NHEJ): PMID 22558603, 23476664, 21138231, 24336580, 22554049, 20535979
- ST18 (ST18 C2H2C-type zinc finger transcription factor): PMID 21492224, 23919480, 24004955, 23555993, 23971921, 24343895
- AMBP (alpha-1-microglobulin/bikunin precursor): PMID 23620859, 23620968, 22829678, 24010112, 21287226
- SERPINF2 (serpin family F member 2): PMID 23390911, 22090295, 20626713, 21984462, 21644067, 24486166
- TNF (tumor necrosis factor): PMID 21948400, 22345653, 22399600, 23217055, 20635674, 24800098
- PHETA1 (PH domain containing endocytic trafficking adaptor 1): PMID 20221729, 21984462, 22750786, 24559899, 24960293, 24995181
- AZI2 (5-azacytidine induced 2): PMID 22826646, 23451705, 23538181, 20089970, 21654927, 23047246
- IL6 (interleukin 6): PMID 22564844, 22399600, 22290944, 24075409, 24407857, 24407857
- CSF2 (colony stimulating factor 2): PMID 20433254, 22664449, 23121433, 23090839, 21492998, 24551618
